Organism: Homo sapiens
Source: Enrichr library PFOCR Pathways 2023
Set type: genes read from a pathway figure of a published paper
Resource: https://pfocr.wikipathways.org/

Genes (13):
C3 EED EZH2 GPS2 HDAC3 SHF SUZ12 TBL1X TBL1XR1 TF TGFB1 TRF ZBTB7B

Gene set: PMC6347506 F4
Study: PMC6347506
